Organism: Mus musculus
Source: MSigDB 2026.2.Mm, Mammalian Phenotype Ontology

Members (24):
- Mbd5 (methyl-CpG binding domain protein 5)
- Eprs1 (glutamyl-prolyl-tRNA synthetase 1)
- Ifrd1 (interferon-related developmental regulator 1)
- Pdyn (prodynorphin)
- Gcgr (glucagon receptor)
- Sh3pxd2b (SH3 and PX domains 2B)
- Tmub1 (transmembrane and ubiquitin-like domain containing 1)
- Pck1 (phosphoenolpyruvate carboxykinase 1, cytosolic)
- Fmo5 (flavin containing monooxygenase 5)
- Lypd3 (Ly6/Plaur domain containing 3)
- Hacl1 (2-hydroxyacyl-CoA lyase 1)
- Ash1l (ASH1 like histone lysine methyltransferase)
- Enpp1 (ectonucleotide pyrophosphatase/phosphodiesterase 1)
- Reep1 (receptor accessory protein 1)
- Dsg4 (desmoglein 4)
- Hat1 (histone aminotransferase 1)
- Ifrd2 (interferon-related developmental regulator 2)
- Lmna (lamin A)
- Bmal1 (basic helix-loop-helix ARNT like 1)
- Plvap (plasmalemma vesicle associated protein)
- G0s2 (G0/G1 switch gene 2)
- Xdh (xanthine dehydrogenase)
- Nqo1 (NAD(P)H dehydrogenase, quinone 1)
- Tns2 (tensin 2)

Set: MP_DECREASED_ABDOMINAL_ADIPOSE_TISSUE_AMOUNT
reduction in amount of adipose tissue associated with internal organs
Exact source: MP:0008853
